# positive regulation of focal adhesion disassembly (GO:0120183)

Organism: Homo sapiens
Source: miEAA, GO Annotations indirect mature

microRNAs (212):
hsa-miR-4672, hsa-miR-297, hsa-miR-377-5p, hsa-miR-21-5p, hsa-miR-513c-3p, hsa-miR-3940-5p, hsa-miR-514b-5p, hsa-miR-195-5p, hsa-miR-548g-3p, hsa-miR-6735-5p, hsa-miR-432-3p, hsa-miR-6814-5p, hsa-miR-181b-5p, hsa-miR-6068, hsa-miR-448, hsa-miR-23a-3p, hsa-miR-4677-3p, hsa-miR-4282, hsa-miR-6792-3p, hsa-miR-4632-5p, hsa-miR-520e-3p, hsa-miR-6892-3p, hsa-miR-4436b-3p, hsa-miR-519d-3p, hsa-miR-361-5p,
hsa-miR-3688-5p, hsa-miR-455-5p, hsa-miR-29b-3p, hsa-miR-302c-5p, hsa-miR-548t-5p, hsa-miR-6879-5p, hsa-miR-4773, hsa-miR-16-5p, hsa-miR-3944-5p, hsa-miR-2114-5p, hsa-miR-4289, hsa-miR-7152-5p, hsa-miR-4310, hsa-miR-4670-3p, hsa-miR-4262, hsa-miR-7856-5p, hsa-miR-5687, hsa-miR-503-5p, hsa-miR-1183, hsa-miR-4789-3p, hsa-miR-23b-3p, hsa-miR-6860, hsa-miR-190a-3p, hsa-miR-1343-3p, hsa-miR-4768-5p,
hsa-miR-4452, hsa-miR-4501, hsa-miR-219b-3p, hsa-miR-1238-3p, hsa-miR-3662, hsa-miR-145-5p, hsa-miR-6874-3p, hsa-miR-4691-5p, hsa-miR-374a-3p, hsa-miR-6783-3p, hsa-miR-3171, hsa-miR-452-3p, hsa-miR-3646, hsa-miR-103a-3p, hsa-miR-924, hsa-miR-542-3p, hsa-miR-424-5p, hsa-miR-676-3p, hsa-miR-646, hsa-miR-4729, hsa-miR-8060, hsa-miR-107, hsa-miR-101-5p, hsa-miR-5588-3p, hsa-miR-1539,
hsa-miR-2355-3p, hsa-miR-3074-5p, hsa-miR-34a-5p, hsa-miR-513a-3p, hsa-miR-31-5p, hsa-miR-3185, hsa-miR-4423-3p, hsa-miR-8053, hsa-miR-6893-3p, hsa-miR-181c-5p, hsa-miR-181a-5p, hsa-miR-4755-3p, hsa-miR-192-3p, hsa-miR-3193, hsa-let-7a-5p, hsa-miR-3941, hsa-miR-3606-3p, hsa-miR-3658, hsa-miR-3187-5p, hsa-miR-5580-3p, hsa-miR-567, hsa-miR-6721-5p, hsa-miR-4764-5p, hsa-miR-4317, hsa-miR-20a-5p,
hsa-miR-4477a, hsa-miR-3924, hsa-miR-15a-5p, hsa-miR-1277-5p, hsa-miR-10a-5p, hsa-miR-302a-5p, hsa-miR-106b-5p, hsa-miR-3617-3p, hsa-miR-6749-3p, hsa-miR-183-3p, hsa-miR-125a-5p, hsa-miR-5006-5p, hsa-miR-143-5p, hsa-miR-5195-3p, hsa-miR-148b-5p, hsa-miR-5189-5p, hsa-miR-670-3p, hsa-miR-155-5p, hsa-miR-132-3p, hsa-miR-6838-5p, hsa-miR-8485, hsa-miR-4735-3p, hsa-miR-93-5p, hsa-miR-370-3p, hsa-miR-6873-3p,
hsa-miR-181d-5p, hsa-miR-421, hsa-miR-5007-5p, hsa-miR-18a-5p, hsa-miR-642a-5p, hsa-miR-128-3p, hsa-miR-218-1-3p, hsa-miR-1914-5p, hsa-miR-664a-3p, hsa-miR-466, hsa-miR-6717-5p, hsa-miR-8069, hsa-miR-4725-5p, hsa-miR-6852-5p, hsa-miR-29a-3p, hsa-miR-219a-2-3p, hsa-miR-1285-3p, hsa-miR-126-3p, hsa-miR-17-5p, hsa-miR-20b-5p, hsa-miR-4733-5p, hsa-miR-4524a-5p, hsa-miR-548az-5p, hsa-miR-5193, hsa-miR-4789-5p,
hsa-miR-4480, hsa-miR-30d-5p, hsa-miR-6847-3p, hsa-miR-589-3p, hsa-miR-7843-5p, hsa-miR-186-3p, hsa-miR-583, hsa-miR-376a-3p, hsa-miR-5011-5p, hsa-miR-362-3p, hsa-miR-7157-5p, hsa-miR-513c-5p, hsa-miR-4496, hsa-miR-7854-3p, hsa-miR-143-3p, hsa-miR-378a-5p, hsa-miR-3972, hsa-miR-4258, hsa-miR-488-3p, hsa-miR-4277, hsa-miR-15b-5p, hsa-miR-4524b-5p, hsa-miR-3655, hsa-miR-4469, hsa-miR-6872-3p,
hsa-miR-141-3p, hsa-miR-2276-5p, hsa-miR-6833-3p, hsa-miR-3616-3p, hsa-miR-612, hsa-miR-30a-5p, hsa-miR-455-3p, hsa-miR-939-3p, hsa-miR-4507, hsa-miR-4679, hsa-miR-376c-3p, hsa-miR-487a-3p, hsa-miR-92a-1-5p, hsa-miR-1202, hsa-miR-548n, hsa-miR-603, hsa-miR-497-5p, hsa-miR-216a-5p, hsa-miR-204-5p, hsa-miR-486-5p, hsa-miR-18b-5p, hsa-miR-3140-3p, hsa-miR-548as-3p, hsa-miR-605-5p, hsa-miR-5689,
hsa-miR-4793-5p, hsa-miR-6807-5p, hsa-miR-6829-3p, hsa-miR-4643, hsa-miR-6791-3p, hsa-miR-329-3p, hsa-miR-6742-3p, hsa-miR-3615, hsa-miR-3925-3p, hsa-miR-4650-5p, hsa-miR-4307, hsa-miR-221-3p
